tRNA-dihydrouridine16 synthase activity
Escherichia coli K-12, Gene Ontology annotations

Catalysis of the reaction: a 5,6-dihydrouracil16 in tRNA + NAD(P) = H+ + a uracil16 in tRNA + NAD(P)H.

Identifier: GO:0102262
Parent terms: is a tRNA dihydrouridine synthase activity
Aspect: molecular function
Evidence codes: EXP inferred from experiment; IEA electronic annotation

Genes annotated directly (1):
- dusC (tRNA-dihydrouridine(16) synthase): enables, EXP PMID:25902496; IEA
